Organism: Homo sapiens
Source: miEAA, NPInter mature

microRNAs (1):
hsa-miR-372-3p

microRNA set: RP11-566K11.5
